TG(20:3n6/20:4(8Z,11Z,14Z,17Z)/20:5(5Z,8Z,11Z,14Z,17Z))
Homo sapiens, Harmonizome dataset HMDB Metabolites of Enzymes

Link: http://www.hmdb.ca/metabolites/HMDB53961
Set type: metabolite
Association: protein-metabolite associations by manual literature curation
Measurement: association by literature curation

Genes (34):
LIPF, APOA4, CPT1A, APOB, PNLIPRP1, MOGAT2, MTTP, LPL, CPT2, APOA5, DGAT1, PNLIP, CES1, CETP, APOC3, PNLIPRP2, PLB1, APOE, LIPA, LIPG, LIPC, CEL, SLC27A1, MOGAT3, DGAT2,
LIPE, APOA1, P4HB, CPT1B, PNPLA3, MOGAT1, MGLL, CD36, PNPLA4
